Organism: Homo sapiens
Source: MSigDB 2026.2.Hs, GO biological process

Members (11):
- FN1 (fibronectin 1)
- SLC6A4 (solute carrier family 6 member 4)
- SOX8 (SRY-box transcription factor 8)
- EDNRB (endothelin receptor type B)
- EDNRA (endothelin receptor type A)
- SOX10 (SRY-box transcription factor 10)
- PHACTR4 (phosphatase and actin regulator 4)
- KIF26A (kinesin family member 26A)
- PHOX2B (paired like homeobox 2B)
- GFAP (glial fibrillary acidic protein)
- GDNF (glial cell derived neurotrophic factor)

Set: GOBP_ENTERIC_NERVOUS_SYSTEM_DEVELOPMENT
enteric nervous system development
Exact source: GO:0048484
